Disease: Subcortical band heterotopia
Species: Homo sapiens
Database: Orphanet rare diseases and associated genes
Description: A rare, non-syndromic cerebral malformation due to abnormal neuronal migration characterized by variable clinical manifestation depending on the location, size and thickness of subcortical bands. Clinical presentation ranges from mild cognitive deficit to developmental delay with severe intellectual disability, seizures and behavioral problems.
Identifier: ORPHA:99796
Parent terms: is a Non-syndromic cerebral malformation due to abnormal neuronal migration

Associated genes (3):
- EML1 (EMAP like 1): disease-causing germline mutation(s), PMID:24859200
- PAFAH1B1 (platelet activating factor acetylhydrolase 1b regulatory subunit 1): disease-causing somatic mutation(s), PMID:20301752
- DCX (doublecortin): disease-causing germline mutation(s)
